PMC7276515-mmc2.xlsx-Perry MESA FOS-Gene FOS
Homo sapiens, Enrichr library Rummagene transcription factors

Study: PMC7276515
Set type: gene sets mined from supplementary tables of open-access papers
Resource: https://rummagene.com/

Genes (27):
HIF1A RPS2 VEGFA ANGPTL4 PRPF40A PRKAA1 NUDT2 MAN2B1 ECE1 DAPK3 SAE1 CAT BAX KAT5 ZNRD2 PPP2CB RPL28 PSMB3 IL6ST TUBA4A KHSRP HIF1AN SNRNP70 CSTB UCP2
SLC2A1 EP300
